Organism: Homo sapiens
Source: Enrichr library ARCHS4 IDG Coexp
Set type: genes whose expression correlates most with the named gene across public RNA-seq samples
Resource: http://amp.pharm.mssm.edu/archs4

Genes (299):
ABCA7, ABTB1, AC013264.1, ADA2, ADAM8, ADCY7, ADGRE1, ADGRE2, ADGRE3, ADGRE5, AKNA, ALOX5, AOAH, AP5B1, APBB1IP, AQP9, ARAP1, ARHGAP25, ARHGAP27, ARHGAP30, ARHGAP4, ARHGAP45, ARHGAP9, ARHGEF1, ARRB2,
ATG16L2, ATP2A3, ATP6V1B2, BTK, C11orf21, C19orf38, C5AR1, CARD8, CARD9, CCDC88B, CCR1, CCR3, CD300LB, CD37, CD4, CD53, CD68, CD84, CD86, CDC42SE1, CEACAM3, CFP, CHST11, CHST15, CIITA,
CLEC12A, CLEC12B, CLEC7A, CORO1A, CORO7, COTL1, CPPED1, CR1, CSF1R, CSF2RB, CSK, CTB-133G6.1, CTD-2207O23.3, CTSS, CXCR2, CYBB, CYTH1, CYTH4, DEF6, DENND3, DENND4B, DOCK10, DOCK11, DOCK2, DOCK8,
DOK3, DPEP2, DPYD, EFHD2, EHBP1L1, EMILIN2, EVI2A, EVI2B, FAM78A, FCGR2B, FCGR2C, FCGR3A, FCGR3B, FCHO1, FCN1, FERMT3, FGD2, FGD3, FGL2, FGR, FKBP15, FLI1, FMNL1, FPR1, FPR2,
FYB1, GCA, GIMAP8, GLIPR2, GLT1D1, GMIP, GNAI2, GPSM3, GRB2, GRK2, GRK6, HCK, HCLS1, HK3, HLA-B, HLA-DMB, HLA-E, HRH2, ICAM3, IFI30, IGHJ3P, IGSF6, IL10RA, IL16, IL17RA,
IL4R, IL6R, INPP5D, IRAK3, ITGAM, ITGAX, ITGB2, JAML, KCNAB2, KCNE3, KCNQ1, KDM7A, KLF13, LAPTM5, LCP1, LCP2, LFNG, LGALS9, LILRA1, LILRA2, LILRA6, LILRB1, LILRB2, LILRB3, LIMD2,
LITAF, LRCH4, LRRC25, LRRK2, LSP1, LST1, LYN, LYST, MAN2B1, MAP3K3, MCL1, MEFV, MGAT1, MICAL1, MNDA, MPEG1, MS4A6A, MS4A7, MXD1, MYD88, MYO1F, MYO1G, MYO9B, NADK, NAGK,
NAIP, NBEAL2, NCF1, NCF1C, NCF2, NCF4, NCKAP1L, NFAM1, NIBAN1, NLRC4, NLRC5, NLRP1, NOD2, NPL, NRROS, OGFRL1, OSCAR, P2RY13, PARP8, PARVG, PIK3AP1, PIK3CD, PIK3R5, PILRA, PLBD1,
PLEKHO2, PLXNC1, PPM1M, PPP1R18, PREX1, PRKCD, PSAP, PSD4, PSTPIP1, PTAFR, PTPN6, PTPRC, PTPRE, PTPRJ, RAPGEF1, RASGRP2, RASGRP4, RASSF2, RASSF3, RASSF5, RELT, RHOG, RIN3, RIPOR2, RNASET2,
RNF149, RNF166, RP11-120K18.3, RP11-564A8.8, RPS6KA1, SAMHD1, SAP25, SASH3, SEMA4D, SH3BP1, SH3BP2, SHKBP1, SIGLEC10, SIGLEC14, SIGLEC9, SIRPA, SIRPB1, SIRPB2, SLC11A1, SLC12A6, SLC12A9, SLC15A3, SLC46A2, SLC6A6, SMAP2,
SNX20, SORL1, SPI1, SSH2, STARD5, STAT6, STK10, STX11, STXBP2, SUN2, SYK, TAGAP, TBC1D10C, TBXAS1, TCIRG1, TEP1, TFEB, TGFB1, THEMIS2, TLR1, TLR2, TLR4, TLR6, TLR8, TMC6,
TMC8, TMEM154, TMEM273, TMEM71, TNFRSF10C, TNFRSF14, TNFRSF1B, TNFSF13, TRAPPC14, TREM1, TXNIP, TYK2, TYROBP, USP15, VASP, VAV1, VNN2, VSIR, WAS, WDFY4, WIPF1, XPO6, YPEL3, ZDHHC18

Gene list: ADGRE4P IDG GPCR ARCHS4 coexpression
